# regulation of axonogenesis

Organism: Homo sapiens
Source: Harmonizome dataset GO Biological Process Annotations 2015
Set type: biological process

Any process that modulates the frequency, rate or extent of axonogenesis, the generation of an axon, the long process of a neuron. (Gene Ontology, GO_0050770)

Genes (124):
PTPRO, CDK5R1, PLXNA3, ULK1, RTN4R, CNTN2, NTRK3, PAFAH1B1, TNFRSF12A, CDKL3, IST1, BMPR2, TTL, VEGFA, TRPV2, MEGF8, OMG, AMIGO1, NKX6-1, MT3, TWF2, RHOA, ULK2, RND2, SLIT1,
RAB11A, MAPT, METRN, SYNGAP1, THY1, LRP4, NTRK2, ARHGEF1, MGLL, NEFM, PLXNB2, RTN4, BDNF, CHN1, KEL, STK25, PSEN1, STK11, GOLGA4, NRP1, SEMA5A, CDH4, LMTK1, NGF, FN1,
SIPA1L1, MBP, ARHGAP4, LIMK1, RNF6, BARHL2, LINGO1, DNM2, PLXNA4, TNR, EFNA1, SEMA4F, MARK2, XK, LRRC4C, SKIL, ISLR2, WNT5A, EPHB3, SSH2, DCC, SSH3, NDEL1, DIXDC1, GDI1,
GRIN1, ARHGDIA, ANAPC2, GSK3B, CDK5, DRAXIN, FGF13, ROBO2, WNT3A, POU3F2, SRF, SPART, SPP1, SSH1, WNT7A, EPHB2, NGFR, ROBO1, NTN1, SEMA3F, SLIT2, MACF1, MAG, CACNA1A, DSCAM,
CXCL12, DAB1, SHOX2, WDR36, SEMA3A, CTTN, APOE, KIF13B, PTK2, PTEN, NEFL, PLXNB1, NRCAM, SEMA7A, EPHA4, SEMA4D, WNT3, LPAR3, CDKL5, RET, TIAM1, MAP1B, RUFY3, ILK

Link: http://amigo.geneontology.org/amigo/term/GO:0050770
